Organism: Homo sapiens
Source: Harmonizome dataset GO Biological Process Annotations 2023
Set type: biological process
Association: gene-biological process associations from curated gene annotations
Measurement: association by literature curation

Genes (13):
ABHD12, ANGPTL3, APOA2, ENPP2, LIPG, NUDT15, PDXP, PLBD1, PLBD2, PLD1, PLD2, PNLIPRP2, PON1

Gene list: organophosphate catabolic process
The chemical reactions and pathways resulting in the breakdown of organophosphates, any phosphate-containing organic compound. (Gene Ontology, GO_0046434)
Link: http://amigo.geneontology.org/amigo/term/GO_0046434
